Organism: Homo sapiens
Source: miEAA, GO Annotations indirect mature

microRNAs (182):
hsa-let-7a-5p, hsa-let-7b-5p, hsa-let-7c-3p, hsa-let-7c-5p, hsa-let-7f-5p, hsa-miR-1-3p, hsa-miR-100-5p, hsa-miR-1226-3p, hsa-miR-122b-3p, hsa-miR-1250-3p, hsa-miR-1276, hsa-miR-129-5p, hsa-miR-1305, hsa-miR-132-3p, hsa-miR-1324, hsa-miR-138-2-3p, hsa-miR-142-3p, hsa-miR-142-5p, hsa-miR-1468-3p, hsa-miR-150-3p, hsa-miR-15b-5p, hsa-miR-16-5p, hsa-miR-181a-3p, hsa-miR-186-5p, hsa-miR-1915-5p,
hsa-miR-196a-5p, hsa-miR-196b-5p, hsa-miR-197-3p, hsa-miR-19a-3p, hsa-miR-19b-3p, hsa-miR-21-3p, hsa-miR-210-3p, hsa-miR-212-3p, hsa-miR-216b-3p, hsa-miR-221-3p, hsa-miR-223-5p, hsa-miR-25-3p, hsa-miR-26b-5p, hsa-miR-296-3p, hsa-miR-30a-5p, hsa-miR-30b-5p, hsa-miR-30c-5p, hsa-miR-30d-5p, hsa-miR-30e-5p, hsa-miR-31-5p, hsa-miR-3123, hsa-miR-3133, hsa-miR-3148, hsa-miR-3157-3p, hsa-miR-3161,
hsa-miR-3163, hsa-miR-3171, hsa-miR-3185, hsa-miR-32-5p, hsa-miR-329-3p, hsa-miR-340-5p, hsa-miR-362-3p, hsa-miR-3680-3p, hsa-miR-382-3p, hsa-miR-382-5p, hsa-miR-3925-3p, hsa-miR-3941, hsa-miR-421, hsa-miR-4272, hsa-miR-4282, hsa-miR-4311, hsa-miR-4423-5p, hsa-miR-4453, hsa-miR-4482-3p, hsa-miR-4495, hsa-miR-4506, hsa-miR-450b-5p, hsa-miR-4538, hsa-miR-4639-5p, hsa-miR-4659a-3p,
hsa-miR-4659a-5p, hsa-miR-4659b-3p, hsa-miR-4659b-5p, hsa-miR-4662a-3p, hsa-miR-4668-5p, hsa-miR-4676-5p, hsa-miR-4690-3p, hsa-miR-4694-5p, hsa-miR-4696, hsa-miR-4698, hsa-miR-4709-5p, hsa-miR-4729, hsa-miR-4733-3p, hsa-miR-4760-3p, hsa-miR-4761-5p, hsa-miR-4768-5p, hsa-miR-4776-3p, hsa-miR-4777-5p, hsa-miR-4781-5p, hsa-miR-4786-3p, hsa-miR-4789-3p, hsa-miR-484, hsa-miR-493-3p, hsa-miR-495-5p, hsa-miR-502-5p,
hsa-miR-505-3p, hsa-miR-507, hsa-miR-511-3p, hsa-miR-513b-3p, hsa-miR-5186, hsa-miR-518d-5p, hsa-miR-518e-5p, hsa-miR-518f-5p, hsa-miR-519a-5p, hsa-miR-519b-5p, hsa-miR-519c-5p, hsa-miR-520c-5p, hsa-miR-520g-5p, hsa-miR-522-5p, hsa-miR-523-5p, hsa-miR-526a-5p, hsa-miR-539-5p, hsa-miR-548a-3p, hsa-miR-548ag, hsa-miR-548ai, hsa-miR-548aj-5p, hsa-miR-548ar-3p, hsa-miR-548aw, hsa-miR-548az-3p, hsa-miR-548ba,
hsa-miR-548c-3p, hsa-miR-548e-3p, hsa-miR-548f-3p, hsa-miR-548f-5p, hsa-miR-548g-5p, hsa-miR-548x-5p, hsa-miR-555, hsa-miR-557, hsa-miR-5582-3p, hsa-miR-5589-3p, hsa-miR-5590-3p, hsa-miR-5590-5p, hsa-miR-568, hsa-miR-5680, hsa-miR-5685, hsa-miR-5696, hsa-miR-570-5p, hsa-miR-575, hsa-miR-579-3p, hsa-miR-583, hsa-miR-586, hsa-miR-595, hsa-miR-622, hsa-miR-624-3p, hsa-miR-625-5p,
hsa-miR-648, hsa-miR-6501-5p, hsa-miR-651-3p, hsa-miR-664a-3p, hsa-miR-664b-3p, hsa-miR-671-5p, hsa-miR-6795-5p, hsa-miR-6809-3p, hsa-miR-6817-3p, hsa-miR-6833-3p, hsa-miR-6841-3p, hsa-miR-6845-3p, hsa-miR-6856-3p, hsa-miR-6867-5p, hsa-miR-6873-3p, hsa-miR-6873-5p, hsa-miR-6882-5p, hsa-miR-6884-3p, hsa-miR-6886-3p, hsa-miR-6887-5p, hsa-miR-7110-3p, hsa-miR-7159-3p, hsa-miR-7159-5p, hsa-miR-744-3p, hsa-miR-766-3p,
hsa-miR-7978, hsa-miR-8485, hsa-miR-874-3p, hsa-miR-92a-3p, hsa-miR-92b-3p, hsa-miR-938, hsa-miR-944

microRNA set: organelle localization by membrane tethering (GO:0140056)
